adult walking behavior (GO:0007628)
Rattus norvegicus, miEAA, GO Annotations indirect mature

microRNAs (3):
- rno-miR-29a-3p
- rno-miR-93-5p
- rno-miR-9a-5p
